GO term: organ or tissue specific immune response
Species: Mus musculus
Database: Gene Ontology annotations
Description: An immune response taking place in an organ or tissues such as the liver, brain, mucosa, or nervous system tissues.
Identifier: GO:0002251
Synonyms: immune response in organ or tissue
Parent terms: is a immune response
Child terms with annotated genes: immune response in brain or nervous system (1); hepatic immune response (1); mucosal immune response (51)
Aspect: biological process
Evidence codes: IEA electronic annotation; IGI genetic interaction; IMP mutant phenotype

Genes annotated directly (4):
- Gp2 (glycoprotein 2 zymogen granule membrane): involved in, IEA
- Trex1 (three prime repair exonuclease 1): acts upstream of or within, IMP PMID:24218451
- Cfh (complement component factor h): acts upstream of or within, IGI with UniProtKB:P17927 (has input UniProtKB:P17927) PMID:20702729
- Umod (uromodulin): acts upstream of or within, IMP PMID:28990932 | involved in, IEA

Further genes annotated to more specific terms (51):
Ffar3, Ifnlr1, Bpifb1, Defb1, H2bc12, Defb38, Il4, H2bc27, Ifnl2, Cldn2, Camp, Otud7b, Rnase2b, Ear14, Ear10, H2bc22, Il6, Defb10, H2bc18, Ear4, H2bc26, Defb37, Igha, Pigr, Epg5,
Rorc, Apoa4, Defb39, H2bc9, Defb11, Cd160, Ear2, Sftpd, Pla2g1b, Ltf, Rab17, Ear3, Fau, Ear1, H2bc21, Rpl39, Zbtb46, Defb2, Ffar2, Prdm16, Ear6, Defb9, Defb40, H2bc14, H2bc3,
Nod2
